MP_ABNORMAL_VENTRAL_INTERNEURON_0_MORPHOLOGY
Mus musculus, MSigDB 2026.2.Mm, Mammalian Phenotype Ontology

any structural anomaly of the ventral interneurons that are primarily contralateral, receive inputs from ipsilateral projecting V2a interneurons, and are characterized by expression of Evx1, Dbx1, Dbx2, Pax6 and Irx3

Exact source: MP:0021102

Members (5):
- Zc4h2 (zinc finger, C4H2 domain containing)
- Dbx1 (developing brain homeobox 1)
- Rnf220 (ring finger protein 220)
- Pax6 (paired box 6)
- Evx1 (even-skipped homeobox 1)
